Organism: Homo sapiens
Source: Alliance of Genome Resources disease annotations
Evidence codes: IAGP association of genotype and phenotype

Associated genes (2):
- IFNA1 (interferon alpha 1): implicated, IAGP PMID:26694082
- IFNA17 (interferon alpha 17): implicated, IAGP PMID:26694082

Disease: Crimean-Congo hemorrhagic fever
A viral infectious disease that is a hemorrhagic fever, has material basis in Crimean-Congo haemorrhagic fever virus (Orthonairovirus haemorrhagiae), which is transmitted by Hyalomma ticks. The infection has symptom headache, has symptom high fever, has symptom back pain, has symptom joint pain, has symptom stomach pain, has symptom vomiting, has symptom red eyes, has symptom flushed face, has symptom red throat, has symptom petechiae (red spots) on the palate, has symptom jaundice, has symptom nosebleeds, and has symptom blood in the feces and urine.
Identifier: DOID:12287
Synonyms: CHF Congo virus; Congo virus infection; Congo Virus Infections; Crimean hemorrhagic fever
Parent terms: is a Tick-Borne Diseases; is a Bunyaviridae Infections; is a Viral Hemorrhagic Fevers
